transcription factor TFIID complex
Rattus norvegicus, Gene Ontology annotations

A complex composed of TATA binding protein (TBP) and TBP associated factors (TAFs); the total mass is typically about 800 kDa. Most of the TAFs are conserved across species. In TATA-containing promoters for RNA polymerase II (Pol II), TFIID is believed to recognize at least two distinct elements, the TATA element and a downstream promoter element. TFIID is also involved in recognition of TATA-less Pol II promoters. Binding of TFIID to DNA is necessary but not sufficient for transcription initiation from most RNA polymerase II promoters.

Identifier: GO:0005669
Parent terms: is a RNA polymerase II transcription regulator complex; part of RNA polymerase II, holoenzyme
Aspect: cellular component
Evidence codes: IBA biological aspect of ancestor; IDA direct assay; IEA electronic annotation; ISO sequence orthology

Genes annotated directly (11):
- Gtf2a1 (general transcription factor 2A subunit 1): part of, IBA; ISO
- Gtf2a1l (general transcription factor 2A subunit 1 like): part of, IBA
- Slc25a2 (solute carrier family 25 member 2): part of, IBA
- Taf11l1 (TATA-box binding protein associated factor 11 like 1): part of, IEA; IBA
- Taf5 (TATA-box binding protein associated factor 5): part of, IBA; IEA; ISO
- Taf6l (TATA-box binding protein associated factor 6 like): part of, IEA
- Taf7l (TATA-box binding protein associated factor 7-like): part of, IEA; IBA
- Taf8l1 (TATA-box binding protein associated factor 8 like 1): part of, IEA; IBA
- Taf9 (TATA-box binding protein associated factor 9): part of, IBA; ISO
- Taf9b (TATA-box binding protein associated factor 9b): part of, IBA; ISO
- Tbp (TATA box binding protein): part of, IDA PMID:7980586; ISO

Genes annotated directly: part of, ISO (9):
Ercc3, Gtf2a2, Gtf2h2, Gtf2h3, Gtf2h4, Gtf2h5, Taf10, Taf13, Tcea1

Genes annotated directly: part of, IEA; IBA; ISO (5):
- Taf1 (TATA-box binding protein associated factor 1)
- Taf6 (TATA-box binding protein associated factor 6)
- Taf4 (TATA-box binding protein associated factor 4)
- Taf2 (TATA-box binding protein associated factor 2)
- Taf11 (TATA-box binding protein associated factor 11)

Genes annotated directly: part of, IEA; ISO (10):
- Ercc2 (ERCC excision repair 2, TFIIH core complex helicase subunit)
- Gtf2b (general transcription factor IIB)
- Gtf2e1 (general transcription factor IIE subunit 1)
- Gtf2e2 (general transcription factor IIE subunit 2)
- Gtf2f1 (general transcription factor IIF subunit 1)
- Taf12 (TATA-box binding protein associated factor 12)
- Taf3 (TATA-box binding protein associated factor 3)
- Taf4b (TATA-box binding protein associated factor 4b)
- Taf7 (TATA-box binding protein associated factor 7)
- Taf8 (TATA-box binding protein associated factor 8)
